Organism: Gallus gallus
Source: Gene Ontology annotations
Aspect: biological process
Evidence codes: IEA electronic annotation

Genes annotated directly (1):
- SLC4A11 (solute carrier family 4 member 11): involved in, IEA

GO term: borate transmembrane transport
The process in which borate is transported across a membrane. Borate is the anion (BO3)3-; boron is a group 13 element, with properties which are borderline between metals and non-metals.
Identifier: GO:0035445
Synonyms: borate membrane transport
Parent terms: is a borate transport; is a transmembrane transport
